Gene list: PPIH
Species: Homo sapiens
Database: Harmonizome dataset Pathway Commons Protein-Protein Interactions
Description: peptidylprolyl isomerase H (cyclophilin H). The protein encoded by this gene is a member of the peptidyl-prolyl cis-trans isomerase (PPIase) family. PPIases catalyze the cis-trans isomerization of proline imidic peptide bonds in oligopeptides and accelerate the folding of proteins. This protein is a specific component of the complex that includes pre-mRNA processing factors PRPF3, PRPF4, and PRPF18, as well as U4/U5/U6 tri-snRNP. This protein has been shown to possess PPIase activity and may act as a protein chaperone that mediates the interactions between different proteins inside the spliceosome. [provided by RefSeq, Jul 2008] (NCBI Entrez Gene Database, 10465)
Link: http://www.ncbi.nlm.nih.gov/gene/10465
Set type: interacting protein
Association: protein-protein associations from low-throughput or high-throughput protein-protein interaction data
Measurement: association by data aggregation

Genes (793):
AAR2, AARS1, ABCE1, ACAT1, ACO2, ACP1, ACSM3, ACTC1, ACTN4, ACTR2, ACTR3, ADAMTSL4, ADGRV1, ADSL, AFDN, AGFG1, AIMP2, AK2, AKAP7, AKR7A2, ALDH18A1, ALDOA, ALYREF, ANKHD1, ANKRD17,
ANP32B, ANXA1, ANXA2, AP2A1, AP2B1, AP2M1, AP2S1, APC, APOE, APRT, AQR, ARAP1, ARCN1, ARF1, ARF5, ARHGEF17, ARHGEF2, ARL2, ARPC3, ARPC4, ASNS, ATAD3A, ATP5F1A, ATP5F1B, ATP5F1C,
ATP5ME, ATP5PO, ATXN2L, AXIN1, BACH1, BAG2, BANF1, BBS9, BCAS2, BLVRB, BOLA2, BUB3, BYSL, C9orf78, CACYBP, CAD, CALML3, CAMSAP2, CAMSAP3, CAPN1, CAPNS1, CAPRIN1, CAPZA1, CAPZB, CBL,
CBX3, CCAR1, CCDC12, CCDC77, CCNT1, CCT2, CCT3, CCT4, CCT5, CCT6A, CCT7, CCT8, CD2AP, CD2BP2, CDC14A, CDC42EP1, CDC5L, CDK1, CDK17, CELF1, CELF2, CFL1, CHCHD3, CHD4, CHMP2A,
CHMP4B, CIRBP, CKB, CLASP2, CLIC1, CLTA, CLTC, CMSS1, CNBP, CNOT1, COASY, COPA, CORO1C, CPSF7, CRKL, CRNKL1, CROCC, CSE1L, CSNK1A1, CSNK1A1L, CSNK1D, CSNK1E, CSNK2B, CSTF1, CTNNA1,
CTNNB1, CTSD, CTSH, CUL3, CWC15, CYCS, DARS1, DAZAP1, DBN1, DCP1A, DCP1B, DDOST, DDX1, DDX17, DDX18, DDX21, DDX23, DDX39B, DDX3X, DDX42, DDX47, DDX5, DDX6, DECR1, DHX15,
DHX16, DHX30, DHX35, DHX38, DIAPH1, DIAPH3, DIMT1, DNAJC7, DNM2, DNMT1, DRG1, DYNC1H1, DYNLL2, EAPP, EBNA1BP2, ECD, EDC3, EDC4, EEF1B2, EEF1D, EEF1E1, EEF2, EFTUD2, EIF2S1, EIF3A,
EIF3B, EIF3C, EIF3D, EIF3E, EIF3I, EIF3K, EIF3L, EIF4A1, EIF4A3, EIF4E, EIF4E2, EIF4G1, EIF4G2, EIF4H, EIF6, ELAVL1, EMD, ENKD1, ENO1, EPN1, EPRS1, EPS15, EPS15L1, ERI2, ERLIN1,
ESD, ESYT1, ETF1, FABP4, FAM110B, FARSB, FASN, FBL, FERMT3, FKBP4, FLII, FLNA, FLNB, FLNC, FLOT1, FN1, FRG1, FSCN1, FUBP1, FUBP3, FUS, FYTTD1, G3BP1, GALK1, GANAB,
GAPDH, GART, GCN1, GIPC1, GLRX3, GMPS, GNAI3, GNB1, GNB1L, GOLGA7, GP1BB, GPHN, GRB2, GRIA4, GSK3B, GSTK1, GSTP1, GTF2B, GTPBP4, H1-10, H1-4, H1-5, H2BC11, H2BC13, H3-4,
H4C6, HADHA, HBA2, HBE1, HBG1, HBG2, HBZ, HEATR1, HERC1, HIP1, HIP1R, HIRA, HK2, HLTF, HMGA1, HMGB1, HMGB2, HMMR, HNRNPA0, HNRNPA1, HNRNPA2B1, HNRNPA3, HNRNPAB, HNRNPC, HNRNPD,
HNRNPDL, HNRNPF, HNRNPH1, HNRNPH3, HNRNPK, HNRNPL, HNRNPM, HNRNPR, HNRNPU, HNRNPUL1, HP1BP3, HSD17B10, HSD17B4, HSP90AA1, HSP90AB1, HSPA1B, HSPA5, HSPA8, HSPA9, HSPB1, HSPD1, HSPE1, IARS1, IGF2BP1, IGF2BP2,
IGF2R, IGHG1, ILF2, ILF3, IMMT, INPPL1, IPO5, IPO7, IQCB1, IQGAP1, IQGAP3, IST1, ISY1, ITGA4, ITGA5, ITGB1, ITSN2, KDM5B, KHSRP, KIDINS220, KIF2C, KLHL40, KPNA2, KPNB1, KRT1,
KRT10, KRT16, KRT18, KRT19, KRT2, KRT31, KRT33B, KRT34, KRT6A, KRT8, KRT81, KRT85, KRT9, LAGE3, LARP1, LARS1, LDHA, LDHB, LGALS1, LGALS7B, LMNA, LMNB1, LONP1, LRPPRC, LRRC15,
LRRC59, LRRFIP2, LSM2, LSM3, LSM4, LSM6, LSM7, LYPLA1, LYPLA2, MACF1, MACROD1, MACROH2A1, MAGOH, MAP2, MAP4, MAPK1, MAPRE1, MARS1, MATR3, MBNL1, MCM2, MCM3, MCM4, MCM5, MCM6,
MCM7, MDH2, MDN1, MEMO1, MEPCE, METTL18, MIF, MRPL19, MRPL43, MRPS23, MRTO4, MSH6, MSI2, MSN, MTHFD1, MTREX, MYBBP1A, MYH10, MYH2, MYH4, MYH9, MYL12B, MYL4, MYL6, MYO18A,
N4BP2L2, NAA15, NAA38, NACA, NAPA, NARF, NAT10, NCDN, NDUFA2, NDUFS1, NDUFS3, NOL8, NONO, NOP56, NPM1, NQO1, NSUN2, NTPCR, NUCLEOLIN, NUDC, NUDT21, NUP155, NUP188, NUP205, NUP210,
NUP214, NUP93, OGT, OTUD4, PABPC1, PABPC4, PAFAH1B3, PAICS, PARP1, PAXBP1, PAXIP1, PCBP1, PCBP2, PCM1, PCMT1, PCMTD2, PDCD10, PDCD6, PDCD6IP, PDCD7, PDHA1, PES1, PFDN1, PFDN2, PFDN4,
PFDN5, PFDN6, PFKL, PFKP, PFN1, PGAM2, PGAM5, PHB1, PHB2, PHF5A, PHGDH, PI4KA, PICALM, PIK3R2, PIMREG, PIN1, PKM, PLEC, PLRG1, PMVK, PNP, PPA1, PPIA, PPID, PPIE,
PPIL1, PPP1CA, PPP1CB, PPP1CC, PPP2CA, PPP2R1A, PPT1, PRDX1, PRDX2, PRDX3, PRDX6, PRKDC, PRMT1, PRMT5, PRP4K, PRPF18, PRPF19, PRPF3, PRPF31, PRPF4, PRPF6, PRPF8, PRRC2C, PSMA1, PSMA3,
PSMA4, PSMA5, PSMA6, PSMA7, PSMB1, PSMB2, PSMB6, PSMC5, PSMC6, PSMD11, PSMD12, PSMD13, PSMD2, PSMD3, PSMD9, PSME3, PTBP1, PTBP2, PTBP3, PTGES3, PTPN11, PTPN23, PUF60, PUM1, PYCR1,
PYCR2, QARS, QKI, RAB10, RAB35, RAB5C, RAC1, RAC2, RACK1, RALY, RAN, RANBP1, RAP1B, RAP2B, RARS1, RAVER1, RB1CC1, RBM14, RBM3, RBM4, RBM42, RBMS1, RBMX, RCC1, RCC2,
RFC4, RMP64, RNF40, RNPC3, RPA1, RPF2, RPL10, RPL10A, RPL11, RPL12, RPL13, RPL13A, RPL14, RPL15, RPL17, RPL18, RPL18A, RPL19, RPL21, RPL22, RPL23, RPL23A, RPL24, RPL26, RPL27A,
RPL28, RPL3, RPL30, RPL31, RPL32, RPL35, RPL36, RPL38, RPL4, RPL5, RPL6, RPL7, RPL7A, RPL8, RPLP0, RPN1, RPS10, RPS11, RPS13, RPS14, RPS15A, RPS16, RPS18, RPS19, RPS2,
RPS20, RPS21, RPS23, RPS24, RPS25, RPS26, RPS27, RPS28, RPS3, RPS3A, RPS4X, RPS5, RPS6, RPS7, RPS8, RPS9, RPSA, RRP15, RRP36, RSL1D1, RSRC1, RUVBL1, RUVBL2, S100A7, S100A8,
SACK1D, SACK1H, SACS, SAR1B, SARS1, SART1, SART3, SCAP, SCN3A, SCRIB, SDCBP, SDHA, SDHB, SEC24C, SEC31A, SEC61B, SELENBP1, SEPTIN11, SEPTIN7, SETX, SF1, SF3A1, SF3B1, SF3B2, SF3B3,
SFPQ, SLC25A5, SLC2A1, SLIRP, SMARCA4, SMARCA5, SMCHD1, SNAP29, SND1, SNRNP200, SNRNP27, SNRNP40, SNRNP48, SNRNP70, SNRPA1, SNRPB, SNRPD1, SNRPD2, SNRPD3, SNRPE, SNRPF, SNRPG, SNU13, SNW1, SNX3,
SOX2, SPTBN1, SRBD1, SRI, SRM, SRP14, SRP9, SRRM1, SRSF1, SRSF6, SRSF9, SSRP1, STAT5B, STIP1, STMN1, STOM, STON2, STRAP, SUGP2, SUPT16H, SYF2, SYK, SYNCRIP, TAF15, TAGLN2,
TALDO1, TARDBP, TARS1, TBC1D15, TCERG1, TCF20, TCP1, TENT4A, TEX15, TFAM, TFIP11, TFRC, THOC2, TIA1, TIAL1, TLN1, TMEM33, TMPO, TMTC2, TNIK, TNPO1, TOMM34, TOP1, TOP2A, TPR,
TRAP1, TRAPPC3, TRIM21, TRIM28, TRIM33, TSSC4, TTC27, TTC9C, TTLL12, TUBB, TUBB4B, TUBB6, TUFM, TUT1, TXN, TXNL4A, TYMS, U2AF2, UBAP2L, UBC, UBE2M, UBE2N, UBE2NL, UBL5, UBR4,
UCK2, UNC45A, UPF1, USP15, USP39, USP4, UTP18, VAMP8, VAPA, VARS1, VASP, VBP1, VCAM1, VCL, VCP, VDAC1, VDAC2, VIM, VIPAS39, VPS33B, VPS35, VSIG8, VTA1, WDR36, XAB2,
XIRP1, XPC, XPO1, XPO5, XRCC5, XRCC6, YARS1, YBX1, YES1, YTHDF2, YWHAB, YWHAE, YWHAG, YWHAH, YWHAZ, ZMAT5, ZNHIT2, ZYX
